Conus striolatus: curated Gene Ontology annotations
Source: UniProt-GOA
Evidence codes: EXP inferred from experiment

extracellular region (cellular component, GO:0005576)
- A0A7M4DUE8 (Mu-conotoxin SxIIIC): located in, EXP PMID:33023152
